# PCDHGB4

Organism: Homo sapiens
Source: Harmonizome dataset Pathway Commons Protein-Protein Interactions
Set type: interacting protein
Association: protein-protein associations from low-throughput or high-throughput protein-protein interaction data
Measurement: association by data aggregation

protocadherin gamma subfamily B, 4. This gene is a member of the protocadherin gamma gene cluster, one of three related clusters tandemly linked on chromosome five. These gene clusters have an immunoglobulin-like organization, suggesting that a novel mechanism may be involved in their regulation and expression. The gamma gene cluster includes 22 genes divided into 3 subfamilies. Subfamily A contains 12 genes, subfamily B contains 7 genes and 2 pseudogenes, and the more distantly related subfamily C contains 3 genes. The tandem array of 22 large, variable region exons are followed by a constant region, containing 3 exons shared by all genes in the cluster. Each variable region exon encodes the extracellular region, which includes 6 cadherin ectodomains and a transmembrane region. The constant region exons encode the common cytoplasmic region. These neural cadherin-like cell adhesion proteins most likely play a critical role in the establishment and function of specific cell-cell connections in the brain. This particular family member is expressed in fibroblasts and is thought to play a role in wound healing in response to injury. Alternative splicing has been described for the gamma cluster genes. [provided by RefSeq, Jul 2008] (NCBI Entrez Gene Database, 8641)

Genes (13):
- CTNND1 (catenin delta 1)
- FYN (FYN proto-oncogene, Src family tyrosine kinase)
- PTPN1 (protein tyrosine phosphatase non-receptor type 1)
- CSNK2B (casein kinase 2 beta)
- FER (FER tyrosine kinase)
- CSNK2A2 (casein kinase 2 alpha 2)
- CSNK2A1 (casein kinase 2 alpha 1)
- CTNND2 (catenin delta 2)
- ERBB4 (erb-b2 receptor tyrosine kinase 4)
- ERBB3 (erb-b2 receptor tyrosine kinase 3)
- EGFR (epidermal growth factor receptor)
- ERBB2 (erb-b2 receptor tyrosine kinase 2)
- SRC (SRC proto-oncogene, non-receptor tyrosine kinase)

Link: http://www.ncbi.nlm.nih.gov/gene/8641
